Organism: Homo sapiens
Source: miEAA, GO Annotations indirect mature

microRNAs (54):
hsa-miR-106a-5p, hsa-miR-106b-5p, hsa-miR-125a-3p, hsa-miR-1304-3p, hsa-miR-17-5p, hsa-miR-1915-3p, hsa-miR-20a-5p, hsa-miR-20b-5p, hsa-miR-212-5p, hsa-miR-24-3p, hsa-miR-26b-5p, hsa-miR-302a-3p, hsa-miR-302b-3p, hsa-miR-302c-3p, hsa-miR-302d-3p, hsa-miR-302e, hsa-miR-3609, hsa-miR-372-3p, hsa-miR-373-3p, hsa-miR-378a-5p, hsa-miR-3934-5p, hsa-miR-4284, hsa-miR-4726-3p, hsa-miR-4731-5p, hsa-miR-4757-5p,
hsa-miR-4772-3p, hsa-miR-4796-3p, hsa-miR-5009-3p, hsa-miR-512-3p, hsa-miR-519d-3p, hsa-miR-520a-3p, hsa-miR-520b-3p, hsa-miR-520c-3p, hsa-miR-520d-3p, hsa-miR-520e-3p, hsa-miR-526b-3p, hsa-miR-548ah-5p, hsa-miR-5589-5p, hsa-miR-619-5p, hsa-miR-640, hsa-miR-6506-5p, hsa-miR-6744-3p, hsa-miR-6764-5p, hsa-miR-6790-3p, hsa-miR-6791-3p, hsa-miR-6821-3p, hsa-miR-6829-3p, hsa-miR-6840-3p, hsa-miR-6878-3p, hsa-miR-6887-3p,
hsa-miR-6890-3p, hsa-miR-764, hsa-miR-8057, hsa-miR-93-5p

microRNA set: lipoate synthase activity (GO:0016992)
